microRNA set: positive regulation of viral budding via host ESCRT complex (GO:1903774)
Species: Homo sapiens
Database: miEAA, GO Annotations indirect mature

microRNAs (132):
- hsa-miR-103a-3p
- hsa-miR-106a-5p
- hsa-miR-106b-5p
- hsa-miR-107
- hsa-miR-1185-5p
- hsa-miR-1224-3p
- hsa-miR-1260a
- hsa-miR-1260b
- hsa-miR-1290
- hsa-miR-130a-3p
- hsa-miR-130b-3p
- hsa-miR-148a-3p
- hsa-miR-148b-3p
- hsa-miR-152-3p
- hsa-miR-15a-5p
- hsa-miR-15b-5p
- hsa-miR-16-5p
- hsa-miR-17-5p
- hsa-miR-181a-2-3p
- hsa-miR-181a-5p
- hsa-miR-181b-5p
- hsa-miR-181c-5p
- hsa-miR-181d-5p
- hsa-miR-1825
- hsa-miR-194-3p
- hsa-miR-195-5p
- hsa-miR-19a-3p
- hsa-miR-19b-3p
- hsa-miR-20a-5p
- hsa-miR-20b-5p
- hsa-miR-2278
- hsa-miR-28-5p
- hsa-miR-2909
- hsa-miR-296-5p
- hsa-miR-301a-3p
- hsa-miR-301b-3p
- hsa-miR-3139
- hsa-miR-3167
- hsa-miR-3189-5p
- hsa-miR-32-3p
- hsa-miR-324-3p
- hsa-miR-331-3p
- hsa-miR-33a-5p
- hsa-miR-34a-5p
- hsa-miR-34c-5p
- hsa-miR-3665
- hsa-miR-3666
- hsa-miR-3679-5p
- hsa-miR-378a-3p
- hsa-miR-378b
- hsa-miR-378c
- hsa-miR-378d
- hsa-miR-378e
- hsa-miR-378f
- hsa-miR-378h
- hsa-miR-378i
- hsa-miR-3928-3p
- hsa-miR-3934-5p
- hsa-miR-3937
- hsa-miR-422a
- hsa-miR-424-5p
- hsa-miR-4278
- hsa-miR-4295
- hsa-miR-4310
- hsa-miR-4449
- hsa-miR-4476
- hsa-miR-4487
- hsa-miR-449a
- hsa-miR-449b-5p
- hsa-miR-4514
- hsa-miR-4519
- hsa-miR-454-3p
- hsa-miR-455-3p
- hsa-miR-4638-3p
- hsa-miR-4645-5p
- hsa-miR-4668-3p
- hsa-miR-4673
- hsa-miR-4676-5p
- hsa-miR-4690-5p
- hsa-miR-4692
- hsa-miR-4714-3p
- hsa-miR-4731-5p
- hsa-miR-4758-3p
- hsa-miR-4768-3p
- hsa-miR-4775
- hsa-miR-4797-5p
- hsa-miR-497-5p
- hsa-miR-518c-5p
- hsa-miR-519a-3p
- hsa-miR-519b-3p
- hsa-miR-519c-3p
- hsa-miR-519d-3p
- hsa-miR-526b-3p
- hsa-miR-532-3p
- hsa-miR-548e-5p
- hsa-miR-5699-5p
- hsa-miR-575
- hsa-miR-6077
- hsa-miR-615-3p
- hsa-miR-6165
- hsa-miR-6499-3p
- hsa-miR-6509-3p
- hsa-miR-6510-5p
- hsa-miR-652-3p
- hsa-miR-665
- hsa-miR-6724-5p
- hsa-miR-6731-5p
- hsa-miR-6733-3p
- hsa-miR-6746-5p
- hsa-miR-6765-3p
- hsa-miR-6773-5p
- hsa-miR-6783-5p
- hsa-miR-6789-5p
- hsa-miR-6804-3p
- hsa-miR-6808-5p
- hsa-miR-6824-5p
- hsa-miR-6838-5p
- hsa-miR-6847-5p
- hsa-miR-6852-5p
- hsa-miR-6876-5p
- hsa-miR-6893-5p
- hsa-miR-7-5p
- hsa-miR-708-5p
- hsa-miR-7157-5p
- hsa-miR-765
- hsa-miR-766-5p
- hsa-miR-7851-3p
- hsa-miR-8065
- hsa-miR-8085
- hsa-miR-876-5p
- hsa-miR-93-5p
- hsa-miR-940
